Organism: Saccharomyces cerevisiae S288C
Source: Saccharomyces Genome Database phenotype annotations

Genes whose perturbation gives this phenotype (2):
- ABZ2 (aminodeoxychorismate lyase ABZ2): null, systematic mutation set PMID:17873082
- FOL1 (trifunctional dihydropteroate synthetase/dihydrohydroxymethylpterin pyrophosphokinase/dihydroneopterin aldolase FOL1): null, classical genetics PMID:15215118

Phenotype: auxotrophy (folic acid)
Parent terms: is a auxotrophy
